Organism: Macaca mulatta
Source: Gene Ontology annotations
Aspect: biological process
Evidence codes: IEA electronic annotation

Genes annotated directly (3):
- DHX36 (DEAH-box helicase 36): involved in, IEA
- VCP (valosin containing protein): involved in, IEA
- ZFAND1 (zinc finger AN1-type containing 1): involved in, IEA

GO term: cellular response to arsenite ion
Any process that results in a change in state or activity of a cell (in terms of movement, secretion, enzyme production, gene expression, etc.) as a result of an arsenite ion stimulus.
Identifier: GO:1903843
Parent terms: is a cellular response to arsenic-containing substance; is a cellular response to oxygen-containing compound; is a response to arsenite ion
